Organism: Homo sapiens
Source: Enrichr library Rare Diseases AutoRIF ARCHS4 Predictions
Set type: genes associated with a disease
Resource: https://amp.pharm.mssm.edu/geneshot/

Genes (200):
ANXA11, ARG1, LAMP1, ITIH3, PCK2, SEC16B, C8A, DNAJC5, CLCN7, FGB, KNG1, CPB2, ADH1C, SLC2A2, ESRRA, CYP27A1, SLC38A3, TF, TMBIM1, ITPK1, GLYCTK, CHMP4B, ARHGEF11, CYP2C9, PLEKHM2,
MYO9B, ANGPTL3, FURIN, PSAP, ALDH4A1, PCYT2, UPF1, PPP1R12C, AGPAT3, SLCO2B1, PPP6R1, TFE3, WDTC1, ADH6, C4BPA, OTC, NINJ1, MTND4P20, SERPINC1, FTCD, ARHGEF10L, SERPINA4, SLC22A1, SQOR, MAT1A,
PACSIN2, MST1, ACAA1, ORM1, RXRA, INF2, NUCB1, PAH, CAMTA2, TAOK2, GNAI2, ASL, CYP4A11, GRN, APOA5, WDR81, C1RL, F9, SELENOP, CEBPB, TMEM127, VTN, OGFR, AGXT, HAO1,
GAA, MAOB, HPX, FGG, CYP2E1, ACADVL, TNIP1, ZDHHC5, HGD, STK40, RNH1, GAK, SLC22A7, CTSA, EHBP1L1, DPYS, LASP1, APOC2, MBL2, AFM, GJB1, F11, TICAM1, SQSTM1, LRP10,
ORM2, ARAP1, FGL1, FGA, PC, STEAP3, HPD, HPR, PROC, AMBP, PNPLA6, TGOLN2, FCGRT, UGT1A4, MGAT1, APOC1, MOGS, GLUD1, AGT, ABCG8, CYP2C8, SCAF1, ISY1-RAB43, PPP6R2, PPP1R9B,
MINK1, CFB, TNFRSF1A, DPP7, ITIH4, UGT2B10, PRODH2, APH1A, EPHX1, SLC38A10, APOC4-APOC2, SIRPA, F7, NR1H4, WBP2, HPN, ADH1A, CAPNS1, ZNF865, F2, SERPINA1, SBNO2, CERS2, ATXN7L3, CTDSP1,
DNM2, FLII, BCL3, NOP9, C2, ABCD1, SLCO1B1, H6PD, ACSM5, C4A, TPCN1, C8B, USF2, MAN2B1, MVP, NR1I2, CTSD, POR, ITIH1, RAB5C, ASGR2, SERPINF2, GRINA, KHNYN, PPARD,
CTSZ, NAPA, GNB2, PLG, TMEM63B, TOLLIP, TOM1, RAB35, SLC66A2, CLPTM1, IL13RA1, MAPKAPK2, SAA4, TMT1A, RP5-966M1.6, UGT2B7, ANAPC2, HSD17B6, NAGLU, OSGIN1, SDF4, APOH, MGAT4B, P4HB, APOC3

Gene set: Heavy metal poisoning
